# muscle cell of abdominal 1 lateral transverse muscle 3

Organism: Drosophila melanogaster
Source: Alliance of Genome Resources curated wild-type expression

Any muscle cell (FBbt:00005074) that is part of some abdominal 1 lateral transverse muscle 3 (FBbt:00058497).

Genes expressed here (3):
- Con (Connectin): (embryonic stage, immunohistochemistry) PMID:1505024; (embryonic stage, RNA in situ) PMID:1505024
- ap (apterous): (embryonic stage, in situ reporter) PMID:1524829
- htl (heartless): (embryonic stage 13, RNA in situ) PMID:8330538

Identifier: FBbt:00000677
Synonyms: A1 LT3 cell
Parent terms: is a muscle cell of A1-7 lateral transverse muscle 3; is a abdominal 1 lateral transverse muscle cell; part of abdominal 1 lateral transverse muscle 3
